Organism: Homo sapiens
Source: MSigDB 2026.2.Hs, GO biological process

Members (18):
AARS1, ARRDC3, CORO7, DLG5, FRMD1, FRMD6, IQCJ-SCHIP1, MAP4K4, PRP4K, PTPN14, PTPN21, SCHIP1, SFN, SOX11, STK3, STK4, TIAL1, YWHAE

Gene list: GOBP_POSITIVE_REGULATION_OF_HIPPO_SIGNALING
positive regulation of hippo signaling
Exact source: GO:0035332
